CD4+ T cell, Kidney, Renal Clear Cell Carcinoma
Homo sapiens, CellMarker 2.0

Cell Ontology: CL:0000624
Papers: Single-cell protein activity analysis identifies recurrence-associated renal tumor macrophages. Cell 2021 (PMID 34019793)
Tissue: Kidney
Condition: Renal Clear Cell Carcinoma

Marker genes (1):
- IL7R (interleukin 7 receptor): experiment (PMID 34019793)
